Transcription factor: ZNF35 (zinc finger protein 35)
Species: Homo sapiens
Database: ChEA3 tissue library, circulatory
Content: genes co-expressed with the factor in samples of this tissue

Co-expressed genes (300):
BEND3, MCTS2, BNIP3P17, ATPSCKMT, NPM1P26, CHRNG, LGALS14, FAM3B, MYADML, ACTL11P, CSTF1, CTD-2372A4.1, RP11-177B4.1, TMEM183A, RAET1K, OR7E126P, RNFT1P2, YY1P1, DAQB-143M3.10, FTLP10, TPT1P2, RP3-468K18.6, RP11-334A14.2, SLC7A10, RP11-290P14.2,
RP11-11M20.2, PPATP1, MTND5P21, RP11-207F8.1, PIGFP1, HMGN1P35, GDI2P1, RPL7AP64, RSPH14, PAX1, RP3-399J4.4, SLC22A2, PARP4P2, PPP1R14D, RP11-777F6.3, RP11-574M7.2, RTP1, GRIP1, FRG2B, HSFY1, RP11-146F11.2, TPI1P1, OR7E59P, AC093698.1, RP11-61N20.3,
CTD-2501B8.1, VIM2P, ANKRD18EP, RP11-694O4.1, ANKRD30BP2, CTD-2651B20.4, CTD-2349B8.1, EIF2S3B, CTD-2299E8.1, RP11-64C12.3, LRRIQ3, XPOTP1, GABRB2, HSPB1P1, ZC2HC1C, RPL5P6, TNFRSF17, RP11-113C12.2, NLRP11, GTF2IRD2P1, FAM182B, LA16C-3G11.7, RPL12P1, ATF4P4, YWHAEP5,
ABCC13, RPL5P23, RNF223, GARIN2, ALPP, ATP5F1A, CALN1, UGT2B11, CBFB, NANP, RPL9P18, GOLGA6L1, ZNF485, MAK16, FABP7, OR13I1P, RP11-329N22.2, TSTD3P, BAG4, BMS1P8, PMCHL2, TEX15, MRPS27, SALL3, SIGLEC11,
PBOV1, ZC3H11B, GALNT13, HNRNPCP1, SLC22A11, RIOX1, VMA21, ZNF669, SLC47A2, GNAZ, WDR43, SNTG2, SIAH3, RAET1E, OLAH, ECD, PRTG, SLC30A8, ADAM5, FAM74A4, RD3, RP11-717K11.2, KIAA1210, AC015688.3, TIPIN,
POLR2D, STT3A, POMK, PRORY, ZNF391, RP11-835E18.4, TMPPE, PUS7, NCCRP1, SPATA21, POM121B, AC105339.1, NIM1K, LIX1, CNGB1, PTCHD4, B3GLCT, CCDC43, ALOX15, GRIA4, HMGN1P10, RP11-809N15.3, CYP4F3, PSMD10P2, RP11-123C21.2,
PMCHL1, FNBP1P1, RBBP5, KRTAP9-6, CALM2P2, TBC1D30, DYNLT2, SET, TTC21A, SLC39A9, PSMD12, STARD3NL, TBCCD1, RAD54B, SLC25A51, SRPK1, NRAS, PAX9, TYW2, NUCLEOLINP1, CRX, MSANTD3, ZNF286A, IL1RAPL1, DMC1,
RP11-362F19.2, DPYSL5, AC074141.3, WDCP, ALG6, ZNRF3, MRPL19, LURAP1, SLC30A7, ZNF215, NLRP8, RADIL, MRLN, CPLX4, ZNF227, MFSD1P1, MRPL46, MRPL44, STEAP1B, ATP8A2, MACO1, AC005752.10, RP3-499B10.3, TEDDM1, TRAM1L1,
ZNF530, NYAP2, BAG5, BNIPL, RUMY4, ASPHD2, TMEM163, H4C15, FAM114A2, DEPDC4, GALNT4, SERPINB10, RBM45, SUMO2P2, SEZ6, IGKV2OR22-4, NMNAT1P5, RP1-138A5.2, GIN1, CH17-60O17.11, IGHVII-44-2D, SHH, PRIM2, PRPS2, FABP5P3,
LAMC3, MRPS5P3, SENP5, SRPK3, RPL7P41, MTHFSD, CNTD1, ENOX2, AC005042.3, RP1-169P22.2, KCNJ16, PRKAR2A, AC115283.1, CNOT11, WDR12, INTS2, EIF2S1, GTF2H2B, DUXAP7, ZXDB, AARD, C6orf62, DNMT3B, RP11-134C1.1, KRABD2,
ZYG11A, USP17L27, USP17L28, USP17L29, USP17L30, ZNG1F, AC009947.2, AC079907.1, AC096553.5, CDY10P, CDY2A, CYP3A54P, IGLVI-68, MRPL42P3, MRPS18BP1, OR4C12, RP1-276J11.3, RP11-317P15.6, RP11-338I24.1, RP11-340I6.11, RP11-356K22.1, RP11-44I10.5, RP11-536C10.11, RP13-644M16.2, RP5-901A4.5,
RPP40P1, TRIM64DP, ZNF736P11Y, ZNF736P3Y, CHEK2P5, CTD-2272G21.1, IGKV2OR22-3, RP11-314A15.3, RP11-464I4.1, RP11-61D1.2, RP11-843B15.3, AC005086.2, RP11-52B19.10, RP11-628J14.1, GLTP, KCNJ11, ZBTB14, FGF8, DUX4L20, DUX4L22, DUX4L23, DUX4L24, FAM218BP, FTH1P9, OR7E140P
